Organism: Homo sapiens
Source: miEAA, GO Annotations indirect mature

microRNAs (207):
hsa-miR-1-3p, hsa-miR-106b-5p, hsa-miR-10a-5p, hsa-miR-10b-5p, hsa-miR-1185-5p, hsa-miR-1193, hsa-miR-1199-5p, hsa-miR-122-5p, hsa-miR-1227-3p, hsa-miR-1234-3p, hsa-miR-124-3p, hsa-miR-1255b-2-3p, hsa-miR-1273h-5p, hsa-miR-129-5p, hsa-miR-1292-5p, hsa-miR-1294, hsa-miR-1295b-3p, hsa-miR-138-5p, hsa-miR-140-3p, hsa-miR-149-3p, hsa-miR-151a-3p, hsa-miR-15a-3p, hsa-miR-16-1-3p, hsa-miR-16-5p, hsa-miR-181a-2-3p,
hsa-miR-181a-5p, hsa-miR-1827, hsa-miR-186-5p, hsa-miR-1908-3p, hsa-miR-193b-5p, hsa-miR-203a-5p, hsa-miR-204-5p, hsa-miR-206, hsa-miR-21-5p, hsa-miR-210-3p, hsa-miR-211-5p, hsa-miR-2114-3p, hsa-miR-2115-3p, hsa-miR-214-3p, hsa-miR-221-3p, hsa-miR-222-3p, hsa-miR-224-3p, hsa-miR-2392, hsa-miR-24-3p, hsa-miR-2467-3p, hsa-miR-300, hsa-miR-3064-5p, hsa-miR-3065-5p, hsa-miR-30b-3p, hsa-miR-30c-1-3p,
hsa-miR-30c-2-3p, hsa-miR-3122, hsa-miR-3124-3p, hsa-miR-3127-5p, hsa-miR-3135b, hsa-miR-3170, hsa-miR-32-5p, hsa-miR-324-3p, hsa-miR-329-3p, hsa-miR-339-5p, hsa-miR-33a-5p, hsa-miR-33b-3p, hsa-miR-33b-5p, hsa-miR-346, hsa-miR-3605-5p, hsa-miR-361-5p, hsa-miR-362-3p, hsa-miR-3620-3p, hsa-miR-3652, hsa-miR-3672, hsa-miR-3678-3p, hsa-miR-3679-5p, hsa-miR-3689a-3p, hsa-miR-3689b-3p, hsa-miR-3689c,
hsa-miR-3692-3p, hsa-miR-374c-3p, hsa-miR-381-3p, hsa-miR-3913-5p, hsa-miR-3918, hsa-miR-3919, hsa-miR-3929, hsa-miR-3941, hsa-miR-412-3p, hsa-miR-4252, hsa-miR-4257, hsa-miR-4282, hsa-miR-4284, hsa-miR-4287, hsa-miR-4316, hsa-miR-4430, hsa-miR-4433a-3p, hsa-miR-4469, hsa-miR-4471, hsa-miR-4478, hsa-miR-4485-5p, hsa-miR-449b-3p, hsa-miR-450a-1-3p, hsa-miR-455-5p, hsa-miR-4639-3p,
hsa-miR-4649-3p, hsa-miR-4650-5p, hsa-miR-466, hsa-miR-4665-3p, hsa-miR-4672, hsa-miR-4683, hsa-miR-4685-3p, hsa-miR-4687-3p, hsa-miR-4694-3p, hsa-miR-4721, hsa-miR-4722-5p, hsa-miR-4728-5p, hsa-miR-4731-5p, hsa-miR-4756-3p, hsa-miR-4767, hsa-miR-4768-3p, hsa-miR-4772-3p, hsa-miR-4778-3p, hsa-miR-4780, hsa-miR-4786-5p, hsa-miR-485-5p, hsa-miR-492, hsa-miR-497-5p, hsa-miR-5000-5p, hsa-miR-5003-5p,
hsa-miR-500a-5p, hsa-miR-501-5p, hsa-miR-504-3p, hsa-miR-5088-5p, hsa-miR-522-3p, hsa-miR-539-5p, hsa-miR-543, hsa-miR-548ac, hsa-miR-548ae-3p, hsa-miR-548ah-3p, hsa-miR-548aj-3p, hsa-miR-548am-3p, hsa-miR-548aq-3p, hsa-miR-548bb-3p, hsa-miR-548c-3p, hsa-miR-548d-3p, hsa-miR-548h-3p, hsa-miR-548j-3p, hsa-miR-548x-3p, hsa-miR-548z, hsa-miR-562, hsa-miR-5693, hsa-miR-5697, hsa-miR-5698, hsa-miR-580-3p,
hsa-miR-603, hsa-miR-6079, hsa-miR-6089, hsa-miR-623, hsa-miR-6502-3p, hsa-miR-6504-5p, hsa-miR-6513-5p, hsa-miR-655-5p, hsa-miR-665, hsa-miR-671-5p, hsa-miR-6735-3p, hsa-miR-6743-3p, hsa-miR-6746-5p, hsa-miR-6751-3p, hsa-miR-6754-3p, hsa-miR-6758-5p, hsa-miR-6771-5p, hsa-miR-6773-3p, hsa-miR-6779-5p, hsa-miR-6780a-5p, hsa-miR-6780b-3p, hsa-miR-6785-5p, hsa-miR-6788-5p, hsa-miR-6793-3p, hsa-miR-6799-5p,
hsa-miR-6807-5p, hsa-miR-6808-5p, hsa-miR-6814-5p, hsa-miR-6823-3p, hsa-miR-6828-5p, hsa-miR-6837-3p, hsa-miR-6855-5p, hsa-miR-6856-5p, hsa-miR-6864-3p, hsa-miR-6867-3p, hsa-miR-6879-3p, hsa-miR-6883-5p, hsa-miR-6884-5p, hsa-miR-6887-3p, hsa-miR-6888-5p, hsa-miR-6890-3p, hsa-miR-6893-5p, hsa-miR-7-1-3p, hsa-miR-7-2-3p, hsa-miR-7106-5p, hsa-miR-7107-5p, hsa-miR-7113-3p, hsa-miR-7155-5p, hsa-miR-7160-5p, hsa-miR-769-5p,
hsa-miR-7974, hsa-miR-8057, hsa-miR-8059, hsa-miR-8485, hsa-miR-887-5p, hsa-miR-940, hsa-miR-98-3p

microRNA set: developmental process (GO:0032502)
